# lipid binding

Organism: Canis lupus familiaris
Source: Gene Ontology annotations
Aspect: molecular function
Further genes annotated only to more specific terms: 461
Evidence codes: EXP inferred from experiment; IBA biological aspect of ancestor; IEA electronic annotation; ISS sequence or structural similarity

Binding to a lipid.

Genes annotated directly (7):
- A0A8I3P6Z7: enables, IBA
- PPARD (peroxisome proliferator activated receptor delta): enables, ISS
- CLNS1A (chloride nucleotide-sensitive channel 1A): enables, EXP PMID:15905169
- PPARA (peroxisome proliferator activated receptor alpha): enables, ISS
- BIN3 (bridging integrator 3): contributes to, IBA | enables, IEA
- UNC119B (unc-119 lipid binding chaperone B): enables, IBA; IEA
- UNC119 (unc-119 lipid binding chaperone): enables, IBA; IEA; ISS

Genes annotated directly: enables, IEA (94):
- A0A8I3PE99
- A0A8I3PIT6
- A0A8I3PKZ3
- A0A8I3PMR6
- A0A8I3PQY0
- A0A8I3PT10
- A0A8I3Q020
- A0A8I3Q0X8
- A0A8I3RXJ7
- ACBD6 (acyl-CoA binding domain containing 6)
- ACOT11 (acyl-CoA thioesterase 11)
- ACOT12 (acyl-CoA thioesterase 12)
- APOA1 (apolipoprotein A1)
- APOA2 (apolipoprotein A2)
- APOA4 (apolipoprotein A4)
- APOA5 (apolipoprotein A5)
- APOC2 (apolipoprotein C2)
- APOC3 (apolipoprotein C3)
- APOD (apolipoprotein D)
- APOE (apolipoprotein E)
- APOH (apolipoprotein H)
- BPI (bactericidal permeability increasing protein)
- BPIFA1 (BPI fold containing family A member 1)
- BPIFA2 (BPI fold containing family A member 2)
- BPIFA3 (BPI fold containing family A member 3)
- BPIFB1 (BPI fold containing family B member 1)
- BPIFB2 (BPI fold containing family B member 2)
- BPIFB3 (BPI fold containing family B member 3)
- BPIFB4 (BPI fold containing family B member 4)
- BPIFB6 (BPI fold containing family B member 6)
- BPIFC (BPI fold containing family C)
- CD36 (CD36 molecule)
- CERT1 (ceramide transporter 1)
- CRABP1 (cellular retinoic acid binding protein 1)
- CRABP2 (cellular retinoic acid binding protein 2)
- DGKG (diacylglycerol kinase gamma)
- DLC1 (DLC1 Rho GTPase activating protein)
- ESYT1 (extended synaptotagmin 1)
- ESYT2 (extended synaptotagmin 2)
- ESYT3 (extended synaptotagmin 3)
- FABP1 (fatty acid binding protein 1)
- FABP12 (fatty acid binding protein 12)
- FABP2 (fatty acid binding protein 2)
- FABP3 (fatty acid binding protein 3)
- FABP4 (fatty acid binding protein 4)
- FABP5 (fatty acid binding protein 5)
- FABP6 (fatty acid binding protein 6)
- FABP9 (fatty acid binding protein 9)
- FER (FER tyrosine kinase)
- FYB1 (FYN binding protein 1)
- GLTP (glycolipid transfer protein)
- LBP (lipopolysaccharide binding protein)
- LOC100686507 (fatty acid-binding protein, adipocyte-like)
- LOC119873296
- LOC487015 (myelin P2 protein)
- MTTP (microsomal triglyceride transfer protein)
- MVB12B (multivesicular body subunit 12B)
- OSBP (oxysterol binding protein)
- OSBP2 (oxysterol binding protein 2)
- OSBPL10 (oxysterol binding protein like 10)
- OSBPL11 (oxysterol binding protein like 11)
- OSBPL1A (oxysterol binding protein like 1A)
- OSBPL2 (oxysterol binding protein like 2)
- OSBPL3 (oxysterol binding protein like 3)
- OSBPL5 (oxysterol binding protein like 5)
- OSBPL6 (oxysterol binding protein like 6)
- OSBPL7 (oxysterol binding protein like 7)
- OSBPL8 (oxysterol binding protein like 8)
- OSBPL9 (oxysterol binding protein like 9)
- PACSIN1 (protein kinase C and casein kinase substrate in neurons 1)
- PACSIN2 (protein kinase C and casein kinase substrate in neurons 2)
- PACSIN3 (protein kinase C and casein kinase substrate in neurons 3)
- PDZD8 (PDZ domain containing 8)
- PEX3 (peroxisomal biogenesis factor 3)
- PLTP (phospholipid transfer protein)
- PRLR (prolactin receptor)
- PSAP (prosaposin)
- RBP1 (retinol binding protein 1)
- RBP2 (retinol binding protein 2)
- RBP7 (retinol binding protein 7)
- SCARB1 (scavenger receptor class B member 1)
- SPHK1 (sphingosine kinase 1)
- STAR (steroidogenic acute regulatory protein)
- STARD10 (StAR related lipid transfer domain containing 10)
- STARD13 (StAR related lipid transfer domain containing 13)
- STARD3 (StAR related lipid transfer domain containing 3)
- STARD3NL (STARD3 N-terminal like)
- STARD4 (StAR related lipid transfer domain containing 4)
- STARD5 (StAR related lipid transfer domain containing 5)
- STARD6 (StAR related lipid transfer domain containing 6)
- STARD7 (StAR related lipid transfer domain containing 7)
- STARD8 (StAR related lipid transfer domain containing 8)
- TREM2 (triggering receptor expressed on myeloid cells 2)
- TWNK (twinkle mtDNA helicase)

Genes annotated directly: enables, IEA; IBA (6):
APOL5, APOL6, APOLD1, COQ9, LOC102156332, TEX2

Identifier: GO:0008289
Parent terms: is a binding
Child terms with annotated genes: lipopolysaccharide binding (24); steroid binding (73); fatty acid binding (28); phospholipid binding (307); triglyceride binding (1); isoprenoid binding (16); diacylglycerol binding (65); lipid antigen binding (4); sphingolipid binding (12); glycolipid binding (16); lipopeptide binding (6); fatty acid derivative binding (19)
